Relations of Homo sapiens KRT20 in curated interaction databases, through Pathway Commons

KRT20 interacts with ABI2 (IntAct/BioGRID/HPRD) [PMID 16189514, 29892012]; AMOTL2 (IntAct/BioGRID/HPRD) [PMID 16189514, 25416956]; ANKRD36BP1 (IntAct/BioGRID) [PMID 16189514]; BBLN (IntAct/BioGRID/HPRD) [PMID 16189514, 25416956, 32296183]; BCAS2 (IntAct/BioGRID) [PMID 32296183]; CCDC196 (IntAct/BioGRID) [PMID 32296183]; CCDC85B (IntAct/BioGRID/HPRD) [PMID 16189514]; COASY (IntAct/BioGRID/HPRD) [PMID 16189514]; CYSRT1 (IntAct/BioGRID) [PMID 32296183]; DES (IntAct/BioGRID) [PMID 32296183]; EIF4E2 (IntAct/BioGRID/HPRD) [PMID 16189514]; EXOC8 (IntAct/BioGRID/HPRD) [PMID 16189514]; FXR2 (IntAct/BioGRID/HPRD) [PMID 16189514]; HEXIM1 (BioGRID) [PMID 29845934]; HTT (IntAct) [PMID 32814053]; KRT13 (IntAct/BioGRID) [PMID 25416956, 31515488]; KRT15 (IntAct/BioGRID/HPRD) [PMID 16189514, 25416956, 31515488]; KRT24 (IntAct/BioGRID) [PMID 32296183]; KRT27 (IntAct/BioGRID) [PMID 32296183]; KRT3 (IntAct/BioGRID) [PMID 32296183]; KRT31 (IntAct/BioGRID) [PMID 32296183]; KRT34 (IntAct/BioGRID) [PMID 32296183]; KRT40 (IntAct/BioGRID) [PMID 25416956]; KRT72 (IntAct/BioGRID) [PMID 32296183]; KRT75 (IntAct/BioGRID) [PMID 32296183].
KRT20 interacts with KRT76 (IntAct/BioGRID) [PMID 32296183]; KRT80 (IntAct/BioGRID) [PMID 25416956, 32296183]; KRTAP1-1 (IntAct/BioGRID) [PMID 32296183]; KRTAP10-7 (IntAct/BioGRID) [PMID 25416956]; KRTAP10-8 (IntAct/BioGRID) [PMID 25416956, 32296183]; KRTAP10-9 (IntAct/BioGRID) [PMID 25416956]; KRTAP12-3 (IntAct/BioGRID) [PMID 32296183]; KRTAP6-3 (BioGRID) [PMID 32296183]; NOTCH2NLA (IntAct/BioGRID) [PMID 25416956]; NUP62 (IntAct/BioGRID) [PMID 25416956, 32296183]; PIK3R2 (IntAct/BioGRID) [PMID 25416956]; PLEKHA5 (IntAct/BioGRID) [PMID 20936779]; PPP1R13B (IntAct/BioGRID) [PMID 32296183]; PRC1 (IntAct/BioGRID/HPRD) [PMID 16189514]; PRPH (IntAct/BioGRID) [PMID 32296183, 32814053]; RNF123 (BioGRID) [PMID 29676528]; SNAPIN (IntAct/BioGRID) [PMID 32296183]; TFIP11 (IntAct/BioGRID) [PMID 21516116, 25416956, 32296183]; TRIM27 (IntAct) [PMID 31515488]; TXLNA (IntAct/BioGRID) [PMID 25416956, 32296183]; USHBP1 (IntAct/BioGRID) [PMID 25416956]; VCP (BioGRID) [PMID 35562734]; VIM (IntAct/BioGRID/HPRD) [PMID 16189514, 25416956, 31515488, 32296183]; WASHC1 (BioGRID) [PMID 32296183]; ZC2HC1C (IntAct/BioGRID/HPRD) [PMID 16189514].
KRT20 interacts with ZC3H14 (IntAct/BioGRID/HPRD) [PMID 16189514].